Organism: Homo sapiens
Source: DisGeNET, curated associations
Class: Disease or Syndrome

Associated genes (23):
- BDKRB1 (bradykinin receptor B1): score 0.30; CTD; 1 papers
- BDKRB2 (bradykinin receptor B2): score 0.30; CTD; 1 papers
- CNR1 (cannabinoid receptor 1): score 0.30; CTD; 1 papers
- GRM1 (glutamate metabotropic receptor 1): score 0.30; CTD; 1 papers
- GRM2 (glutamate metabotropic receptor 2): score 0.30; CTD; 1 papers
- GRM3 (glutamate metabotropic receptor 3): score 0.30; CTD; 1 papers
- GRM4 (glutamate metabotropic receptor 4): score 0.30; CTD; 1 papers
- GRM5 (glutamate metabotropic receptor 5): score 0.30; CTD; 1 papers
- KCNC4 (potassium voltage-gated channel subfamily C member 4): score 0.30; CTD; 1 papers
- KDR (kinase insert domain receptor): score 0.30; CTD; 1 papers
- MT-CO3 (mitochondrially encoded cytochrome c oxidase III): score 0.30; CTD; 1 papers
- NPY (neuropeptide Y): score 0.30; CTD; 1 papers
- NPY2R (neuropeptide Y receptor Y2): score 0.30; CTD; 1 papers
- P2RX4 (purinergic receptor P2X 4): score 0.30; CTD; 1 papers
- P2RX7 (purinergic receptor P2X 7): score 0.30; CTD; 2 papers
- SLC1A1 (solute carrier family 1 member 1): score 0.30; CTD; 1 papers
- SLC12A2 (solute carrier family 12 member 2): score 0.30; CTD; 1 papers
- TEK (TEK receptor tyrosine kinase): score 0.30; CTD; 1 papers
- VDR (vitamin D receptor): score 0.30; CTD; 1 papers
- VEGFA (vascular endothelial growth factor A): score 0.30; CTD; 1 papers
- TRPV1 (transient receptor potential cation channel subfamily V member 1): score 0.30; CTD; 1 papers
- SLIT2 (slit guidance ligand 2): score 0.30; CTD; 1 papers
- SLC12A5 (solute carrier family 12 member 5): score 0.30; CTD; 1 papers

Disease: Epilepsy, Lateral Temporal
UMLS: C0393682
